Organism: Homo sapiens
Source: CellMarker 2.0
Tissue: Brain
Condition: normal

Marker genes (4):
- EOMES (eomesodermin): reported as TBR2; experiment (PMID 32788587)
- NEUROD6 (neuronal differentiation 6): experiment (PMID 32788587)
- PPP1R17 (protein phosphatase 1 regulatory subunit 17): experiment (PMID 33723434)
- SOX4 (SRY-box transcription factor 4): experiment (PMID 32788587)

Cell type: Intermediate progenitor cell, Brain
Papers: Loss of NARS1 impairs progenitor proliferation in cortical brain organoids and leads to microcephaly. Nature communications 2020 (PMID 32788587) | Single-cell atlas of early human brain development highlights heterogeneity of human neuroepithelial cells and early radial glia. Nature neuroscience 2021 (PMID 33723434)
